# head muscle

Organism: Danio rerio
Source: ZFIN single-gene phenotypes, by affected structure or process
Aspect: zebrafish anatomy

Muscle which is part of the head.

Genes whose perturbation gives this phenotype (20):
- wnt9a (wingless-type MMTV integration site family, member 9A): (decreased length) wnt9a<zf754/zf754>; ir937Tg ZDB-PUB-161203-3
- twist2 (twist2): (morphology) zf13Tg + MO2-twist2 ZDB-PUB-200423-7; (decreased amount) zf13Tg + MO2-twist2 ZDB-PUB-200423-7
- smyd1b (SET and MYND domain containing 1b): (decreased amount) smyd1b<sa15678/sa15678> ZDB-PUB-210508-1; (decreased distribution) smyd1b<sa15678/sa15678> ZDB-PUB-210508-1; (increased distribution) smyd1b<sa15678/sa15678> ZDB-PUB-210508-1; 9 more
- tln1 (talin 1): (malformed) tln1<hi3093Tg/hi3093Tg>; cz3327Tg ZDB-PUB-180502-4
- wls (Wnt ligand secretion mediator): (decreased length) wls<c186/c186>; ir937Tg ZDB-PUB-161203-3
- myod1 (myogenic differentiation 1): (hypoplastic) WT + MO1-myod1 ZDB-PUB-101222-7; (poorly differentiated) WT + MO1-myod1 ZDB-PUB-130709-61; (poorly differentiated) myod1<fh261/fh261> ZDB-PUB-130709-61
- capzb (capping actin protein of muscle Z-line subunit beta): (malformed) capzb<hi1858bTg/hi1858bTg> ZDB-PUB-160114-5
- pcgf1 (polycomb group ring finger 1): (muscle cell development delayed) pcgf1<ul1/ul1> (TU) ZDB-PUB-160722-2
- kmt2d (lysine methyltransferase 2D): (spatial pattern) kmt2d<zy59/zy59>; la116Tg ZDB-PUB-190904-3
- npl (N-acetylneuraminate pyruvate lyase (dihydrodipicolinate synthase)): (absent) WT + MO1-npl ZDB-PUB-181221-1
- ext2 (exostosin glycosyltransferase 2): (shortened) ext2<to273b/to273b> ZDB-PUB-140513-351; (increased width) ext2<to273b/to273b> ZDB-PUB-140513-351
- barx1 (BARX homeobox 1): (detached from bone element) barx1<fh331/fh331>; y1Tg ZDB-PUB-130703-13
- gpc4 (glypican 4): (decreased length) gpc4<hi1688Tg/hi1688Tg>; ir937Tg ZDB-PUB-161203-3
- tcf21 (transcription factor 21): (absent) WT + MO1-tcf21 ZDB-PUB-110316-30; (aplastic/hypoplastic) tcf21<sk1/sk1>; pd37Tg; zf13Tg ZDB-PUB-151228-1; (hypoplastic) WT + MO1-tcf21 ZDB-PUB-110316-30
- msc (musculin (activated B-cell factor-1)): (hypoplastic) WT + MO2-msc ZDB-PUB-110316-30; (absent) WT + MO2-msc ZDB-PUB-110316-30
- rbm24b (RNA binding motif protein 24b): (malformed) WT + MO1-rbm24b ZDB-PUB-140830-3
- hel: (dysplastic) hel<tg287/tg287> ZDB-PUB-140224-11
- rbm24a (RNA binding motif protein 24a): (malformed) WT + MO1-rbm24a ZDB-PUB-140830-3
- cdkn1ca (cyclin dependent kinase inhibitor 1Ca): (hypoplastic) WT + MO3-cdkn1ca ZDB-PUB-101222-7
- wnt5b (wingless-type MMTV integration site family, member 5b): (decreased length) wnt5b<hi2735bTg/hi2735bTg>; ir937Tg ZDB-PUB-161203-3

Further genes annotated to more specific terms (31):
aldh1a2, artnb, chn, ctcf, cyp26b1, edn1, eya1, gdf3, gfra3, hsp90aa1.1, hspb1, lmod3, mef2ca, meox1, met, mob4, myo18b, noc3l, pax3a, pax3b, pitx2, prdm1a, psmb1, ret, ric1,
rnf2, scxa, six1b, tbx1, tmod4, unc45b

Identifier: ZFA:0001652
Synonyms: cephalic muscle
Parent terms: is a muscle; part of cephalic musculature
Child terms with annotated genes: branchial muscle (3); mandibular muscle (31); hyoid muscle (23)
